Transcription factor: CCDC17 (coiled-coil domain containing 17)
Species: Homo sapiens
Database: ChEA3 tissue library, pancreas
Content: genes co-expressed with the factor in samples of this tissue

Co-expressed genes (299):
KLHDC7B, CDHR4, EXOC3L4, RTEL1-TNFRSF6B, IL17REL, SPIB, TYMP, CIMAP1B, HLA-J, RP11-715G15.2, TUBA4B, DNASE1L2, HLA-K, ABCA7, RP11-1166P10.8, TNK2, SNAPC4, HLA-DRB5, KLHL17, MMP25, ZMIZ2, WDR90, CR2, C1orf159, CACNB1,
SBNO2, AGAP4, HLA-DRB1, TMEM259, TEDC1, LRRC56, EME2, SCO2, XRCC3, HLA-DQB1, TNFRSF25, SCNN1D, YJEFN3, ZNF276, TEPSIN, AGAP6, RP11-291L22.9, TSC2, HLA-DOA, TNFAIP2, MADCAM1, DHX58, MAPK8IP3, TUBGCP6, NLRC5,
RP11-384K6.6, ZDHHC11, CFAP157, LIME1, RP11-927P21.4, GTF2IP20, DCAF15, ARHGAP45, RHOT2, DGKQ, RP13-104F24.1, WDR27, ARFRP1, ATG16L2, TYK2, PARP10, MTA1, CAPN10, TJAP1, RHBDF2, IGHM, LTF, RP11-1212A22.1, RUFY4, RP11-566K11.2,
ADAMTS14, PLA2G2D, RRAD, NFKB2, FBF1, IGHV3OR16-13, SPPL2B, CCDC40, TOP3B, TRABD, BRF1, DENND6B, NGFR, CTD-2105E13.6, HDAC10, UVSSA, OGFR, HGS, KCNH3, GTF2IP12, AFG3L1P, NDOR1, CPT1B, COX6B2, LY6G5B,
KCNAB3, NPIPB3, NPIPA1, AGAP9, AGAP5, CTBP1, SIRT7, CEP170B, PKD1P6, FAM193B, TMEM184A, INF2, DNHD1, AC093838.4, SH3GL1P1, MROH6, MIGA2, PAPLN, STAG3, RP11-927P21.5, BRICD5, RP11-274B21.2, HAGHL, MAMDC4, ATXN2L,
RHPN1, MICALL2, ZNF335, ATAD3B, TAF1C, DMPK, CRIPAK, RTEL1, AC145212.2, TNFRSF14, STK11IP, CXCL13, PIDD1, E4F1, TMC6, UBA7, ZBTB48, RBCK1, RP11-574K11.31, VPS9D1, PACS2, ARFGAP1, PLEKHG5, STING1, ACAP3,
RP11-274B21.4, CYBC1, CHKB-CPT1B, TBC1D3L, ARHGEF1, TRPV1, ANKMY1, ZFYVE28, NPEPL1, RP4-583P15.15, DDX51, RECQL5, ASIC3, REXO1, DUOX1, DIP2A, CENPT, ENGASE, FCHSD1, DUS1L, RP13-104F24.3, PRR22, SIN3B, CCDC157, MIIP,
ARHGAP27, TTLL3, INPP5E, DNAH1, PPP1R13B, SLC9A5, VAMP1, LTB4R, TCIRG1, RNF31, SOX8, FBXL6, ITGB7, STK36, PILRB, RP11-274B21.3, AGER, SH3GLB2, APBB3, RNF207, RSKR, CLCN2, DPH7, LZTR1, MAPK15,
GGA3, RHBDL1, CYP2D7, WASH2P, RP4-800G7.2, PPAN-P2RY11, PLEKHM1P1, MC1R, TEKTIP1, DNAAF3, DDX11, SLC26A1, NEURL4, ZNF839, CLASRP, POLM, CD79A, DENND4B, PABPC1L, STIMATE-MUSTN1, AP5Z1, MAU2, ZGPAT, IGHV3-21, ZDHHC8,
RGS14, SAP25, LLNLF-176F2.1, THBS3, HEXD, GIGYF1, PLXNB2, KMT2B, JMJD7-PLA2G4B, MED15, LAT, ANKRD11, SLC4A11, ATP13A1, MEF2B, MYO18A, MROH1, GAS2L2, CEACAM19, MYO19, LRRC14, CLCN7, DBF4B, ADAMTS13, KIFC2,
FAM157A, TRMU, SMPD4, PPP4R1L, CICP14, TAFAZZIN, SH2B1, CACTIN, RP11-680G24.4, LMF2, NPIPB5, CCNL2, ABHD17A, KAT2A, ATG4B, PPP1R16A, ANAPC2, SLC12A7, INTS11, PLD4, ARHGAP39, AKAP17A, RP11-295P9.13, MAP2K7, INTS1,
SDHAP2, TRPV4, FHOD1, TMEM86B, KLHDC4, SLC8B1, SELENOO, FAM229A, SYT15, PI4KAP2, SAMD10, NOS3, FAAP100, LINC01347, CROCC2, NRBP2, PCED1A, GSDMD, DTX2P1, BRAT1, SLC26A6, RABL2A, GGA1, POLHP1
